Gene list: hypoplastic labia majora
Species: Homo sapiens
Database: Harmonizome dataset HPO Gene-Disease Associations
Description: Undergrowth of the outer labia. (Human Phenotype Ontology, HP_0000059)
Link: http://compbio.charite.de/hpoweb/showterm?id=HP:0000059
Set type: phenotype
Association: gene-phenotype associations by mapping disease genes to disease phenotypes
Measurement: association by data aggregation

Genes (13):
ORC4 ROR2 B3GLCT UBE3B WNT5A FGFR2 IRF6 TP63 NIPBL ORC1 RIPK4 RAB3GAP2 SETBP1
